negative regulation of miRNA processing
Sus scrofa, Gene Ontology annotations

Any process that stops, prevents or reduces the frequency, rate or extent of microRNA processing.

Identifier: GO:1903799
Synonyms: down regulation of gene silencing by miRNA, production of miRNAs; down regulation of microRNA-mediated gene silencing, production of microRNAs; down regulation of miRNA processing; down regulation of miRNA-mediated gene silencing, production of miRNAs; down regulation of production of microRNAs involved in gene silencing by microRNA; down regulation of production of miRNAs involved in gene silencing by miRNA
Parent terms: is a negative regulation of gene expression; is a negative regulation of miRNA-mediated gene silencing; is a regulation of miRNA processing
Regulates: negatively regulates miRNA processing
Child terms with annotated genes: negative regulation of pre-miRNA processing (1)
Aspect: biological process
Evidence codes: IEA electronic annotation

Genes annotated directly (1):
- ZC3H10 (zinc finger CCCH-type containing 10): involved in, IEA

Further genes annotated to more specific terms (1):
- BCDIN3D (BCDIN3 domain containing RNA methyltransferase)
